Organism: Homo sapiens
Source: miEAA, NPInter precursor

microRNAs (2):
hsa-mir-181d hsa-mir-181c

microRNA set: PSMC6
